Mevalonate pathway
Homo sapiens, Harmonizome dataset WikiPathways Pathways 2024

Link: https://www.wikipathways.org/pathways/WP3963.html
Set type: pathway
Association: protein-pathway associations from curated pathways
Measurement: association by literature curation

Genes (7):
- ACAT2 (acetyl-CoA acetyltransferase 2)
- FDPS (farnesyl diphosphate synthase)
- HMGCR (3-hydroxy-3-methylglutaryl-CoA reductase)
- HMGCS1 (3-hydroxy-3-methylglutaryl-CoA synthase 1)
- MVD (mevalonate diphosphate decarboxylase)
- MVK (mevalonate kinase)
- PMVK (phosphomevalonate kinase)
